# UDP-N-acetylglucosamine diphosphorylase activity

Organism: Mus musculus
Source: Gene Ontology annotations
Aspect: molecular function
Evidence codes: IBA biological aspect of ancestor; IEA electronic annotation; ISO sequence orthology; ISS sequence or structural similarity

Catalysis of the reaction: N-acetyl-alpha-D-glucosamine 1-phosphate + UTP = diphosphate + UDP-N-acetyl-alpha-D-glucosamine.

Genes annotated directly (2):
- Uap1 (UDP-N-acetylglucosamine pyrophosphorylase 1): enables, IEA; ISS; IBA; ISO
- Uap1l1 (UDP-N-acetylglucosamine pyrophosphorylase 1 like 1): enables, IBA

Identifier: GO:0003977
Synonyms: UDP-N-acetylglucosamine pyrophosphorylase activity
Parent terms: is a uridylyltransferase activity
